Organism: Homo sapiens
Source: Enrichr library Reactome 2022
Set type: genes taking part in a curated pathway
Resource: https://reactome.org/download-data

Genes (49):
NEO1, PITPNA, RGMB, EZR, FYN, DOCK1, RGMA, DSCAM, PKN1, HJV, ABLIM2, SLIT3, MAPK14, SIAH1, TRPC5, ABLIM3, ROBO1, UNC5A, AGAP2, NTN1, DCC, TRPC1, SLIT2, CDC42, NCK1,
NTN4, PRKCQ, MAPK13, TRPC7, TRPC3, MAPK11, UNC5C, PLCG1, PTK2, TRIO, SRC, WASL, MAPK8, DSCAML1, MYO10, ABLIM1, PTPN11, MAPK12, UNC5D, RNASE1, TRPC6, SIAH2, TRPC4, UNC5B

Gene set: Netrin-1 Signaling R-HSA-373752
